Organism: Homo sapiens
Source: Probes & Drugs

Targets (24):
- ADRA1A (adrenoceptor alpha 1A): biochemical pActivity 6.06
- ADRA1B (adrenoceptor alpha 1B): biochemical pActivity 6.35
- ADRA2A (adrenoceptor alpha 2A): biochemical pActivity 6.34
- ADRA2B (adrenoceptor alpha 2B): biochemical pActivity 6.47
- ADRA2C (adrenoceptor alpha 2C): biochemical pActivity 6.29
- CPT2 (carnitine palmitoyltransferase 2): biochemical pActivity 5.87
- DRD2 (dopamine receptor D2): biochemical pActivity 5.03
- DRD4 (dopamine receptor D4): biochemical pActivity 5.7
- HRH1 (histamine receptor H1): biochemical pActivity 6.9
- HTR1A (5-hydroxytryptamine receptor 1A): biochemical pActivity 7.5
- HTR1B (5-hydroxytryptamine receptor 1B): biochemical pActivity 6.07
- HTR1D (5-hydroxytryptamine receptor 1D): biochemical pActivity 6.21
- HTR1E (5-hydroxytryptamine receptor 1E): biochemical pActivity 5.63
- HTR2A (5-hydroxytryptamine receptor 2A): biochemical pActivity 6.42
- HTR2B (5-hydroxytryptamine receptor 2B): biochemical pActivity 7.38
- HTR2C (5-hydroxytryptamine receptor 2C): biochemical pActivity 5.8
- HTR5A (5-hydroxytryptamine receptor 5A): biochemical pActivity 5.36
- HTR6 (5-hydroxytryptamine receptor 6): biochemical pActivity 5.34
- HTR7 (5-hydroxytryptamine receptor 7): biochemical pActivity 6.55
- NISCH (nischarin): biochemical pActivity 6.47
- SIGMAR1 (sigma receptor chaperone 1): biochemical pActivity 6.4
- SLC6A3 (solute carrier family 6 member 3): biochemical pActivity 5.82
- SLC6A4 (solute carrier family 6 member 4): biochemical pActivity 6.8
- TMEM97 (transmembrane protein 97): biochemical pActivity 5.54

Compound: dipropyltryptamine
